Organism: Homo sapiens
Source: Harmonizome dataset DisGeNET Gene-Disease Associations
Set type: disease
Association: gene-disease associations curated from genetic association studies
Measurement: genetic association by data aggregation from genome-wide association and other genetic association studies

Genes (118):
ABCB1 ABO ACAT1 ADH1C AFP ALB ALDH1A1 ALX4 APRT AQP9 ASAP3 ATM ATR AXIN1 BBC3 BCL2 BLVRA BTG1 CASP8 CCL2 CCND1 CCR2 CCR7 CD151 CD82
CTNNB1 CYP2B6 DCTN6 DEK E2F1 EGF EGFR EIF3I ENC1 ENPP2 F2 FGF19 FGFR4 G6PD GLI2 GOLM1 GPC3 H2AZ1 HGF HIF1A HLA-A HPSE HSPA5 IFI27 IL2
IL6 KAT5 KDR KIF20B LDHA MAT1A MCL1 METTL13 MFAP1 MMP9 MT-CO2 MTG1 MTHFR MTOR NCAPG NHERF1 NUDT6 OGFR OGG1 PBX3 PDGFRA PDGFRL PDK4 PGF PIK3CA
PNPLA3 PROM1 PSMD9 PTGS2 PYCR1 RTEL1 RUNX3 SERPINA1 SERPINB3 SERPINB4 SLC5A5 SOX1 SOX2 SPP1 ST6GAL1 STIM1 SULF1 SUV39H2 TAGLN TBC1D9 TERT TET1 TFPI2 TGFB1 TICAM2
TMED7 TMED7-TICAM2 TNF TNKS TP53 TPX2 TSC1 TSC2 UGT1A7 UGT1A9 URGCP VCAM1 VEGFA VHL XAF1 XRCC1 YAP1 ZNRD2

Gene set: Adult Hepatocellular Carcinoma
Link: https://www.disgenet.org/browser/0/1/0/C0279607
